Ovarian germ cell tumor
Homo sapiens, Enrichr library Rare Diseases GeneRIF Gene Lists

Set type: genes associated with a disease
Resource: https://www.ncbi.nlm.nih.gov/gene/about-generif

Genes (288):
ABCG2, ACACA, ACP5, ACRBP, AFP, AIM2, AKT1, AKT3, ALDH1A1, ALDH3A1, ALPP, AMH, AMHR2, AR, ARID1A, ATM, ATR, AURKA, AZIN2, BAG1, BAP1, BARD1, BAX, BCL2, BCL2L11,
BECN1, BIRC5, BRAF, BRCA1, BRCA2, BRIP1, BRMS1, BSG, CAMP, CBL, CCKBR, CCND1, CD1A, CD200, CD44, CD82, CDC16, CDC23, CDC25C, CDH2, CDK4, CDKN1A, CDKN1B, CDKN2A, CDKN2B,
CDX2, CEACAM3, CGB3, CHEK2, CREB1, CSF1, CSF1R, CT45A1, CTAG1B, CTAG2, CTCFL, CTLA4, CTSD, CUL5, CXCR4, CYP19A1, CYP27B1, CYP2B6, CYP2C19, CYP2C9, CYP3A4, CYP3A5, DAPK1, DDX4, DICER1,
DLK1, DNAJC15, DPP3, DPPA2, DUSP1, DYNLRB1, EDARADD, EGFR, ENPP2, ERBB2, ERBB3, ERCC2, ESR1, ESR2, FANCD2, FBXO31, FBXO5, FBXW7, FGFR2, FH, FHL2, FLNA, FN1, FOXL2, FOXP3,
FSHR, GATA4, GATA6, GFRA1, GH1, GHR, GHRL, GNRH2, GNRHR, GPC3, GPR68, GRIK2, GRN, GSK3B, GSTA1, GSTM2, GSTP1, GZMA, GZMB, H19, HIF1A, HLA-A, HLA-B, HLA-C, HLA-DRB1,
HLA-G, HMGB1, HMMR, HSD3B1, IDH1, IGF2BP3, IGFBP6, IKBKE, IL17A, ING4, INHBB, IRF4, IRF7, IRF9, ISL1, KDM5C, KIF11, KIT, KL, KLRK1, KPNA2, KRAS, KRT10, KRT18, KRT7,
LEP, LHCGR, LIN28A, MAGEA1, MAGED1, MALAT1, MAP2, MAP3K3, MAPK1, MAPK14, MCM3, MEN1, MIR1202, MIR140, MIR17, MIR206, MIR221, MIR222, MIR302D, MIR320A, MIR367, MIR371A, MIR372, MIR373, MIR449A,
MITF, MMP9, MSH2, MSLN, MTA1, MTA3, MUC1, MUC16, MYO6, NANOG, NBN, NCF4, NCOA2, NF2, NKX2-1, NKX2-5, NLRP7, NOX5, NPY1R, NPY2R, NR5A1, NUTM1, OPCML, OTUB1, PADI4,
PALB2, PANX1, PARP1, PAX2, PAX8, PDE3A, PDGFA, PDPN, PGR, PHOX2B, PIM3, PIWIL2, PLAC1, PNPT1, POU5F1, PPM1A, PPM1D, PPP1R13L, PROK1, PROK2, PROKR1, PROKR2, PROM1, PSIP1, PSMB9,
PSMC3IP, PTCH1, PTEN, PTGS2, PTPA, PYY, RAB18, RAB1A, RAB21, RAB25, RAD51, RAD51C, RAD51D, RAD52, RBM3, RNASET2, RNF2, RNF4, SALL4, SDHB, SHH, SIRT1, SLC22A3, SLC2A3, SLFN12,
SMARCA4, SMARCB1, SNCA, SNCB, SNCG, SNRPD1, SNRPE, SNRPN, SOHLH2, SOX10, SOX2, SOX9, SPANXA1, SRY, ST14, SUFU, TBXT, TCL1A, TGFBR1, TM4SF1, TMEFF2, TNFRSF10A, TNFRSF9, TP53, TP53BP1,
TRIP6, TRPC4, TSPY1, UBAP2L, UCN, USP15, VSIG1, WT1, XIST, YBX1, YBX2, ZBTB16, ZFPM2
